Compound: PD120731
Species: Homo sapiens
Database: Probes & Drugs

Targets (4):
- FFP: biochemical pActivity 4.4
- HPGD (15-hydroxyprostaglandin dehydrogenase): biochemical pActivity 4.45
- GAA (alpha glucosidase): biochemical pActivity 5.45
- RORC (RAR related orphan receptor C): biochemical pActivity 5.0
